lysine N-methyltransferase activity
Canis lupus familiaris, Gene Ontology annotations

Catalysis of the transfer of a methyl group from S-adenosyl-L-methionine to the epsilon-amino group of a lysine residue.

Identifier: GO:0016278
Parent terms: is a N-methyltransferase activity; is a S-adenosylmethionine-dependent methyltransferase activity
Child terms with annotated genes: protein-lysine N-methyltransferase activity (53)
Aspect: molecular function
Evidence codes: IEA electronic annotation

Genes annotated directly (1):
- CSKMT (citrate synthase lysine methyltransferase): enables, IEA

Further genes annotated to more specific terms (52):
ATPSCKMT SETDB2 KMT2D ZNF467 METTL13 SETD2 KMT5C SETD1A ETFBKMT NSD2 PRDM2 SETD7 ASH1L LOC100686099 DOT1L SMYD5 VCPKMT SMYD3 EEF1AKMT4 KMT5B SETD4 METTL21A EEF1AKMT2 KMT2A SUV39H2
SMYD1 PRDM8 SETD5 PRDM6 SETDB1 SMYD2 A0A8I3NED1 CAMKMT METTL21C EHMT1 SETD6 PRDM16 SETBP1 SUV39H1 NSD1 EZH1 EEF1AKMT1 NSD3 TP53BP1 KMT2B SETD1B JARID2 SETD3 EZH2 EHMT2
ANTKMT SETMAR
